Organism: Mus musculus
Source: Gene Ontology annotations
Aspect: molecular function
Evidence codes: EXP inferred from experiment; IDA direct assay; IEA electronic annotation; ISA sequence alignment; ISO sequence orthology

Genes annotated directly (1):
- Iyd: enables, IDA PMID:16316988; IDA PMID:19777994; EXP PMID:22238141; IEA; 2 more

GO term: iodotyrosine deiodinase activity
Catalyzes the reaction: 2 iodide + L-tyrosine + 2 NADP+ = 3,5-diiodo-L-tyrosine + H+ + 2 NADPH. Note that this activity has only been demonstrated in the direction of 3-deiodination. 3-bromo-L-tyrosine and 3-chloro-L-tyrosine can also be used as substrates.
Identifier: GO:0140616
Parent terms: is a oxidoreductase activity, acting on X-H and Y-H to form an X-Y bond
